# Floating-Harbor syndrome

Organism: Rattus norvegicus
Source: Alliance of Genome Resources disease annotations
Evidence codes: IEA electronic annotation

A syndrome characterized by growth retardation, proportionate short stature, delayed bone age, delayed speech development and facial features including triangular shape, deep-set eyes, long eyelashes, bulbous nose, wide columella, short philtrum, and thin lips that has material basis in heterozygous mutation in the SRCAP gene on chromosome 16p11.2.

Associated genes (1):
- Srcap (Snf2-related CREBBP activator protein): implicated via orthology, IEA based on SRCAP (Hsa)

Identifier: DOID:0111358
Synonyms: FLHS; Leisti-Hollander-Rimoin syndrome; Pelletier-Leisti syndrome
Parent terms: is a autosomal dominant disease; is a ventricular septal defect; is a syndrome; is a Growth Disorders; is a Multiple Abnormalities; is a Craniofacial Abnormalities
